Organism: Homo sapiens
Source: Harmonizome dataset HMDB Metabolites of Enzymes
Set type: metabolite
Association: protein-metabolite associations by manual literature curation
Measurement: association by literature curation

Genes (34):
- APOA1 (apolipoprotein A1)
- APOA4 (apolipoprotein A4)
- APOA5 (apolipoprotein A5)
- APOB (apolipoprotein B)
- APOC3 (apolipoprotein C3)
- APOE (apolipoprotein E)
- CD36 (CD36 molecule (CD36 blood group))
- CEL (carboxyl ester lipase)
- CES1 (carboxylesterase 1)
- CETP (cholesteryl ester transfer protein)
- CPT1A (carnitine palmitoyltransferase 1A)
- CPT1B (carnitine palmitoyltransferase 1B)
- CPT2 (carnitine palmitoyltransferase 2)
- DGAT1 (diacylglycerol O-acyltransferase 1)
- DGAT2 (diacylglycerol O-acyltransferase 2)
- LIPA (lipase A, lysosomal acid type)
- LIPC (lipase C, hepatic type)
- LIPE (lipase E, hormone sensitive type)
- LIPF (lipase F, gastric type)
- LIPG (lipase G, endothelial type)
- LPL (lipoprotein lipase)
- MGLL (monoglyceride lipase)
- MOGAT1 (monoacylglycerol O-acyltransferase 1)
- MOGAT2 (monoacylglycerol O-acyltransferase 2)
- MOGAT3 (monoacylglycerol O-acyltransferase 3)
- MTTP (microsomal triglyceride transfer protein)
- P4HB (prolyl 4-hydroxylase subunit beta)
- PLB1 (phospholipase B1)
- PNLIP (pancreatic lipase)
- PNLIPRP1 (pancreatic lipase related protein 1)
- PNLIPRP2 (pancreatic lipase related protein 2 (gene/pseudogene))
- PNPLA3 (patatin like domain 3, 1-acylglycerol-3-phosphate O-acyltransferase)
- PNPLA4 (patatin like domain 4, phospholipase and triacylglycerol lipase)
- SLC27A1 (solute carrier family 27 member 1)

Gene list: TG(22:1(13Z)/18:4(6Z,9Z,12Z,15Z)/18:3(9Z,12Z,15Z))
Link: http://www.hmdb.ca/metabolites/HMDB51826
